Gene set: olfactory learning (GO:0008355)
Species: Drosophila melanogaster
Database: FlyEnrichr library GO Biological Process 2018
Set type: genes annotated to a Gene Ontology biological process

Genes (39):
14-3-3zeta, Adf1, amn, Blos1, chico, dnc, Dop1R1, drk, drl, Dysb, Egfr, Fas2, Fmr1, futsch, Gad1, gish, Krn, mbm, mnb, Nf1, Nmdar1, Orc3, Pka-C1, Pka-R1, Pp1-87B,
PQBP1, pre-mod(mdg4)-AD, prt, rg, rut, scb, sgg, shi, spi, sra, Syn, trp, tun, vn
